Organism: Homo sapiens
Source: ChEA3 tissue library, lymphatic
Content: genes co-expressed with the factor in samples of this tissue

Co-expressed genes (300):
KPNA6 ZNF649 ANKEF1 MTERF1 ARK2N LRRC37A16P ZNF701 FSIP1 LRRC37B STX17 ZNF28 DUOX1 IGFL4 STAM SPIN4 ZNF778 ZNF765 WRN INO80D IGSF5 TRMT44 ODAD1 RP3-454G6.2 USP49 FAM86C1P
LCORL ARHGEF38 CHRNB2 TIMM23B MED6 TTC21B SPECC1L SMG1P2 ZNF462 TSSK2 MISFA VDAC1P8 KIF27 DHX57 NOS2P3 STX6 KIAA2012 WARS2 GOLM2 ULK4 IYD THAP9 TPTEP1 AC008132.13 RP11-467J12.4
WDR89 ACVR2A ZNF286B ZNF549 RP11-252A24.2 ZNF417 IQCH XKR7 TMF1 UBE2Q2P1 RSU1P2 EDRF1 HLA-L GTF2IP7 ZSCAN5A MNAT1 RP11-1277A3.2 IFT70A ANKRD36C RP11-33B1.1 DNM1P51 SCG3 CLSPN ANKRD36 EFL1
RP11-646I6.3 ZNF845 LRRC37A6P SLC44A3-AS1 PRR4 TULP4 AC093642.5 RBM4B DNM1P46 ZNF529 RP11-145E5.5 SUGT1 ERCC4 ORC3 CSNK1G1 ZNF605 POMK ZNF816 CCDC148 ARHGAP11B LONP2 CSNK1A1 CCDC144NL CCNF EXO5
NANP NBPF3 ANKFY1 RP11-504P24.3 MED27 SPDYE5 BRD3OS ABHD11 TMEM231 ZNF519 DUSP19 GHRL MTHFD2L RP1-37E16.12 DET1 AC018804.6 RSRC1 XX-CR54.1 ZNF761 H3-4 RP11-1023L17.1 LRRC8B ACOT11 AC213203.1 AASDHPPT
ZNF345 ANKRD18A USP3 CENPBD2P LINC01347 THUMPD3 CTD-2331H12.8 TRIM17 FLRT1 RP4-614O4.11 API5 AL365273.1 MBLAC1 DFFB MOCS3 USP10 SENP8 ZNF596 TPTE2P2 BEND3P1 CH17-270A2.2 NKAPP1 ROCK1P1 CALM1 AP000304.12
AC011043.1 SLC25A51 RPSAP41 EFCAB11 TMEM161B NAA35 FBXW8 RP11-274B21.13 LINC00680 CASP8AP2 CERS6 ZNF773 PA2G4P4 PDXDC1 LASP1NB SMG1P6 LINC00674 CREB1 RP11-177B4.1 RP11-27I1.4 RP11-484L7.1 KCNJ13 SPDYE1 TET1 ERCC8
RP11-453E17.3 RNF32 IQCC SDHAP1 RBM12B EAF1 STXBP4 SIAH1 LCOR GANC IFT70B LRRC74BNL RP11-15H20.8 GTF2IP12 TMEM260 ZNF891 VMA12 ZFY RP11-353N4.5 CFAP70 PGM5P2 RRN3P2 PDXDC2P CROCCP3 DIS3L2
SNUPN TSTD3P NDUFV2P1 PARG PEX1 PLEKHM3 PARGP1 EIF2B2 TMOD3 RP11-686G8.1 RP5-1063M23.3 RP1-274L7.4 RCAN3 DIS3L RP11-480I12.9 DCP1A SUGT1P3 UBOX5 SLC71A3P ZNF813 PAQR5 BMS1P4 RP11-77K12.5 RPL23AP53 SMIM10L2B
SNRK METTL15 SUGT1P2 RAB27B FBXO24 CALCB BEND3P3 RP11-12A20.6 GOLGA8M KDM4A BMS1P2 TCTN2 ZNF460 ULK4P2 RP11-113D6.10 RP11-458D21.5 RP11-894J14.5 SACK1F ZSCAN32 BMS1P1 PTPN9 GTF2H2C RPL23AP1 RP11-697N18.3 AC092835.2
CCSAP ZNF550 STPG4 SHQ1 CTD-2116N17.1 RPS10P16 CNOT10 C21orf91 CEP152 GUSBP1 PFN1P8 ZNF718 ZDHHC4 OR7E38P TUBGCP3 FER1L5 CCDC183 UBE2Q2P2 LRRC37BP1 ST3GAL1P1 TMEM167A OBI1 BMS1 FAM149B1 SMIM8
ULK4P1 STK4 SYNJ2BP-COX16 ZC3H10 CTD-2554C21.2 MRPS6P2 SLC35A3 HELLS ZNF383 CSNK2A1 DCTN5 POLR1HASP DNAH14 TMEM191C RP11-343C2.9 ASXL3 WDR70 HERC2P4 RP11-58E21.1 BMS1P7 RLIM WASHC2EP CCDC150P1 PFN1P4 PCDHGA1

Transcription factor: ZNF468 (zinc finger protein 468)
